pantoprazole
Homo sapiens, Harmonizome dataset CTD Gene-Chemical Interactions

A member of the class of benzimidazoles that is 1H-benzimidazole substituted by a difluoromethoxy group at position 5 and a [(3,4-dimethoxypyridin-2-yl)methyl]sulfinyl group at position 2. (Chemical Entities of Biological Interest Ontology, CHEBI_7915)

Link: http://ctdbase.org/detail.go?type=chem&acc=C064276
Set type: chemical
Association: gene-chemical associations by manual literature curation
Measurement: association by literature curation

Genes (10):
CYP2C9 ABCC2 CYP1A1 MPO CASP3 ABCG2 CYP3A4 CYP1A2 CYP2C19 PCNA
